# JUN Kinase Kinase Kinase Activity (GO:0004706)

Organism: Homo sapiens
Source: Enrichr library GO Molecular Function 2026
Set type: genes annotated to a Gene Ontology molecular function
Resource: http://www.geneontology.org/

Genes (9):
- RIPK1 (receptor interacting serine/threonine kinase 1)
- MAP3K10 (mitogen-activated protein kinase kinase kinase 10)
- LRRK2 (leucine rich repeat kinase 2)
- RIPK2 (receptor interacting serine/threonine kinase 2)
- MAP3K9 (mitogen-activated protein kinase kinase kinase 9)
- MAP3K20 (mitogen-activated protein kinase kinase kinase 20)
- MAP3K5 (mitogen-activated protein kinase kinase kinase 5)
- MAP3K11 (mitogen-activated protein kinase kinase kinase 11)
- MAP3K21 (mitogen-activated protein kinase kinase kinase 21)
